Organism: Homo sapiens
Source: Harmonizome dataset GO Biological Process Annotations 2025
Set type: biological process
Association: gene-biological process associations from curated gene annotations
Measurement: association by literature curation

Genes (9):
SLC1A4, SLC1A5, SLC38A1, SLC38A2, SLC38A3, SLC38A5, SLC38A6, SLC38A7, SLC38A9

Gene list: glutamine transport
The directed movement of glutamine, 2-amino-4-carbamoylbutanoic acid, into, out of or within a cell, or between cells, by means of some agent such as a transporter or pore. (Gene Ontology, GO_0006868)
Link: http://amigo.geneontology.org/amigo/term/GO:0006868
